microRNA set: exploration behavior (GO:0035640)
Species: Homo sapiens
Database: miEAA, GO Annotations indirect mature

microRNAs (205):
hsa-let-7a-3p, hsa-let-7a-5p, hsa-let-7b-3p, hsa-let-7b-5p, hsa-let-7c-5p, hsa-let-7d-5p, hsa-let-7e-5p, hsa-let-7f-1-3p, hsa-let-7f-5p, hsa-let-7g-5p, hsa-let-7i-5p, hsa-miR-1-3p, hsa-miR-101-3p, hsa-miR-103a-3p, hsa-miR-107, hsa-miR-1208, hsa-miR-122-3p, hsa-miR-122-5p, hsa-miR-1225-3p, hsa-miR-1233-3p, hsa-miR-1237-3p, hsa-miR-124-3p, hsa-miR-1245a, hsa-miR-1248, hsa-miR-1249-5p,
hsa-miR-1255a, hsa-miR-1255b-5p, hsa-miR-125a-5p, hsa-miR-1273h-5p, hsa-miR-1287-5p, hsa-miR-129-5p, hsa-miR-1304-3p, hsa-miR-135a-5p, hsa-miR-136-3p, hsa-miR-139-5p, hsa-miR-140-3p, hsa-miR-143-5p, hsa-miR-144-5p, hsa-miR-149-3p, hsa-miR-15a-5p, hsa-miR-15b-5p, hsa-miR-16-5p, hsa-miR-188-3p, hsa-miR-192-5p, hsa-miR-195-5p, hsa-miR-1976, hsa-miR-199a-3p, hsa-miR-199a-5p, hsa-miR-199b-3p, hsa-miR-199b-5p,
hsa-miR-202-3p, hsa-miR-205-5p, hsa-miR-20a-5p, hsa-miR-215-5p, hsa-miR-2276-5p, hsa-miR-2355-5p, hsa-miR-26a-1-3p, hsa-miR-26b-5p, hsa-miR-27a-3p, hsa-miR-27b-3p, hsa-miR-2861, hsa-miR-300, hsa-miR-30b-3p, hsa-miR-30c-1-3p, hsa-miR-30c-2-3p, hsa-miR-3121-5p, hsa-miR-3122, hsa-miR-3135b, hsa-miR-3173-3p, hsa-miR-3187-3p, hsa-miR-335-5p, hsa-miR-3652, hsa-miR-3661, hsa-miR-3663-5p, hsa-miR-3672,
hsa-miR-3682-3p, hsa-miR-3689a-3p, hsa-miR-3689b-3p, hsa-miR-3689c, hsa-miR-378a-5p, hsa-miR-381-3p, hsa-miR-3908, hsa-miR-3913-5p, hsa-miR-3929, hsa-miR-424-5p, hsa-miR-4266, hsa-miR-4279, hsa-miR-4294, hsa-miR-4430, hsa-miR-4433a-3p, hsa-miR-4435, hsa-miR-4446-5p, hsa-miR-4454, hsa-miR-4457, hsa-miR-4458, hsa-miR-4478, hsa-miR-4500, hsa-miR-4505, hsa-miR-450a-1-3p, hsa-miR-4652-3p,
hsa-miR-4666a-3p, hsa-miR-4668-5p, hsa-miR-4695-5p, hsa-miR-4701-5p, hsa-miR-4716-3p, hsa-miR-4722-3p, hsa-miR-4723-5p, hsa-miR-4728-5p, hsa-miR-4751, hsa-miR-4755-3p, hsa-miR-4755-5p, hsa-miR-4761-5p, hsa-miR-4779, hsa-miR-4793-5p, hsa-miR-485-5p, hsa-miR-490-3p, hsa-miR-497-5p, hsa-miR-5006-3p, hsa-miR-500b-3p, hsa-miR-504-3p, hsa-miR-5196-3p, hsa-miR-520d-5p, hsa-miR-524-5p, hsa-miR-526b-5p, hsa-miR-548e-5p,
hsa-miR-548s, hsa-miR-5582-5p, hsa-miR-5692b, hsa-miR-5692c, hsa-miR-5693, hsa-miR-5698, hsa-miR-570-3p, hsa-miR-5787, hsa-miR-582-3p, hsa-miR-582-5p, hsa-miR-588, hsa-miR-605-3p, hsa-miR-605-5p, hsa-miR-6072, hsa-miR-6081, hsa-miR-6131, hsa-miR-631, hsa-miR-642a-5p, hsa-miR-647, hsa-miR-649, hsa-miR-6499-3p, hsa-miR-6507-5p, hsa-miR-6513-3p, hsa-miR-6513-5p, hsa-miR-660-3p,
hsa-miR-665, hsa-miR-6727-3p, hsa-miR-6744-5p, hsa-miR-6747-3p, hsa-miR-6760-3p, hsa-miR-6773-3p, hsa-miR-6778-3p, hsa-miR-6779-5p, hsa-miR-6780a-5p, hsa-miR-6785-5p, hsa-miR-6788-5p, hsa-miR-6790-3p, hsa-miR-6791-3p, hsa-miR-6794-5p, hsa-miR-6795-3p, hsa-miR-6797-5p, hsa-miR-6799-5p, hsa-miR-6807-5p, hsa-miR-6821-3p, hsa-miR-6825-5p, hsa-miR-6826-3p, hsa-miR-6829-3p, hsa-miR-6838-5p, hsa-miR-6840-3p, hsa-miR-6842-3p,
hsa-miR-6843-3p, hsa-miR-6848-3p, hsa-miR-6861-3p, hsa-miR-6864-3p, hsa-miR-6868-3p, hsa-miR-6870-3p, hsa-miR-6870-5p, hsa-miR-6874-5p, hsa-miR-6879-3p, hsa-miR-6883-5p, hsa-miR-6884-5p, hsa-miR-6887-3p, hsa-miR-6891-3p, hsa-miR-6891-5p, hsa-miR-6892-3p, hsa-miR-6894-5p, hsa-miR-7106-5p, hsa-miR-7111-5p, hsa-miR-7160-5p, hsa-miR-7162-3p, hsa-miR-7849-3p, hsa-miR-7851-3p, hsa-miR-8055, hsa-miR-8079, hsa-miR-8485,
hsa-miR-887-5p, hsa-miR-92a-3p, hsa-miR-939-3p, hsa-miR-98-3p, hsa-miR-98-5p
